Factor: AEBP2 (AE binding protein 2)
Species: Homo sapiens
Database: GTRD 20.06
Method: at least one ChIP-seq meta-cluster of the factor in the promoter, -1000 to +100 bp from the transcription start site

Bound genes (1314):
OGT, COXFA4L3, SGK2, GOLPH3L, RNFT1-DT, LRRC61, CCNB3, RAB11B, MPV17L2, MALSU1, ENSG00000235944, GMDS, ATF7-NPFF, NR2F1, AQR, UNG, VCP, ENSG00000258404, KCNIP2-AS1, TBC1D17, RCCD1, PYGO2, C5orf22, ANP32E, ATPSCKMT,
BZW1, H2AC15, PRKACA, ZNF695, PAN2, SNHG29, MNT, NCOA2, SLC7A11, LINC01342, MED24, ENSG00000279753, LOC105274304, PNKD, ENSG00000273433, BCL2L1, EIF2AK3-DT, NHP2, CCZ1P1, CHD1, MEPCE, OXNAD1, SLC17A5, TYW5, ENSG00000261202,
TRIP10, AC005520.5, ALKBH7, NAA80, MPZL1, ZNF354B, NOP16, ZFAND3-DT, DUS4L, MAT2B, RRAS, SPAG7, STXBP5-AS1, ENSG00000248101, ENSG00000228265, TRAPPC13, SHARPIN, DPAGT1, DPM1, ZNF689, RAB5B, RPS6, MORN4, GRPEL2, SYS1-DBNDD2,
IL23A, SH3RF2, EWSR1, AC069185.1, CDIPT, TIMM44, ZDHHC2, AC013565.3, AP004609.3, HSP90AA1, TDRKH-AS1, PSMC3IP, ISY1, ZNF473, RECQL, ARMC1, SAP30L, TNFSF9, UBA52, JAG1, BLOC1S6, COMMD6, DSE, CNOT1, LMAN2,
ZNF691-DT, CEP57, HSPB6, ZNF785, TCP11L2, SMC1A, ABHD2, RNU2-17P, SNX3, KHSRP, ANKRD11, GSK3B, UBE2C, GPRC5A, DNMT1, AF129075.2, ENSG00000228624, PPP5D1P, AP005329.3, ENSG00000260170, FRMD6, SCAF1, FAM219B, DDX21, VPS37C,
H2AC12, MYL12B, SIRT4, CDCA3, WTAP, ETV2, KANK3, ACP6, ASH1L, DUT, RPL37, DNAJB5, DAP3, SLC35E2B, STRIP2, AC073842.2, CKAP5, ENSG00000258474, TMA7, BNIP1, TCAIM, STARD3NL, MIR638, CYB5D2, SHROOM3,
POLG, ENSG00000270149, ZNF414, ANKMY2, ARHGAP19-SLIT1, CAMTA1, AD000671.3, ENSG00000245526, RPN2, ENSG00000188365, AP5Z1, SASH1, MPND, MGRN1, DIAPH1, ARL16, ABHD12B, STX10, SNORD59A, CXCL2, KATNB1, DPP9, RBM47, CREBRF, GABPA,
ZNF106, DANCR, MBNL1, BET1L, ENSG00000275198, GTF3C5, PHPT1, ENSG00000224467, TMEM69, TOM1L2, RAG1, KCNAB2, ENSG00000251445, LRP4-AS1, FLCN, PSMA3, AL359711.2, ALKBH6, AATF, DNAJB12, GABARAPL1, POLR1B, MIR4999, WASF2, SNORD35B,
CENPA, KPNB1-DT, PCNT, SEC24A, TMEM53, ENSG00000254929, BBLN, KIF16B, MICOS10, RUFY1, TRMT44, RBM27, ZDHHC5, AL080276.2, ZNF219, PROSER1, SNORA13, PRCP, ISL2, UQCRC2, MTMR4, ZCWPW1, FLAD1, CFAP298-TCP10L, RMND5A,
DROSHA, ACTL6A, SYVN1, SRRM5, DNAJC27-AS1, ARRDC4, PGGT1B, POC5, AAMP, ZNF273, TRAF2, ENSG00000253582, H4C8, TMPOP2, RSL24D1, ENSG00000264187, GPR160, PAIP2B, AGPAT1, MCM7, BTN2A2, HNRNPL, NMT1, HDAC6, BCAS3,
TMPO, ZNF555, AC096745.2, AFMID, AC007950.2, SRC, MRPS27, NR2F2, ATF6, ULK4, CDON, AP4M1, KRT8, ABHD11, EIF2AK3, RBM7, DUT-AS1, AL109811.4, UIMC1, ABHD16A, C21orf91, ENSG00000270136, PFN2, ARID4A, ENSG00000235645,
PDE6D, ENSG00000264920, RBM39, PPWD1, ZDHHC7, ENSG00000245281, OXR1, NDUFB2, NABP1, CFAP418, CMC2, PRKCI, DRAM1, UQCRH, ABCB9, SCAI, USP15, SNORA26, IPO13, MAGI3, TBC1D10B, RAB11A, PWWP2A, LINC02733, EFNA1,
HMGCS1, KMT5C, TICRR, VRK3, FDFT1, CARS2, EVI5L, MTOR, SARNP, POR, TRA2B, NFE2L1-DT, SKA2, LOC124900275, RMDN3, SHKBP1, TSEN15, CEP164, HNRNPUL2-BSCL2, ARID1A, TANK, LARP4, NR2F2-AS1, ATG101, TMEM38A,
SLC25A25, PDE7B-AS1, SPHK2, ABCA11P, UBE2S, TCTN3, CCDC192, SRSF1, AFF1, H2BC13, CALR, AMBRA1, AP001363.2, PDXP-DT, DPH3, PCBP1-AS1, INKA2-AS1, SYNCRIP, TBC1D1, STT3A, FAM76B, ENSG00000260519, HEXA-AS1, PER2, AC003991.1,
ZNF436-AS1, CIC, SPC25, YY1AP1, FOS, AP2A1, MOCS3, FBXO33, HOXA3, FSTL4, GBA1, RPRD1B, THAP8, ENSG00000223734, WEE2-AS1, ALDH6A1, CLDN7, KAT7, FHIT, ASAH1, POLR3A, ZBTB3, UBXN8, CD164, DCAF6,
RGMB-AS1, DCAF11, DNAJC28, PLS1, KDM4B, EEF1A1, PRKCE, RMI2, TYMS, ENSG00000232874, MTO1, CEACAM1, SLC26A2, FAM13A, RGMB, TPBG, DDIAS, PURB, TAF8, EML2, ATG9A, DNM2, RNASEK-C17orf49, PHF14, ADPRHL1,
HSF2, TMEM60, HERC3, TCF19, RBKS, ELOB, CCDC61, PYGB, NME2, CHMP3, HIGD2A, ANP32A, BMAL1, WDR62, TMEM160, MYO9B, ENSG00000213904, DCAF17, TULP3, MSH3, HGS, METTL17, OTUB2, MAT2A, NOL6,
AP3M2, H2AX, TTC7A, LOC101929609, RNFT1, ACTR2, ALDH1A2, COPZ1, ELP4, SPRY4, ZNF767P, COPE, THAP6, PPP1R13L, CHCT1, MIR4479, PCLAF, TRAFD1, NAB1, IMMP1L, TSC22D1, ZNF691, ZNF823, KDM4A, NOP2,
ENSG00000280331, HSCB, ZNF574, OXSR1, S100A14, DGAT2-DT, SMARCAL1, SECISBP2L, AC104187.1, SQSTM1, RUVBL1, ENSG00000256843, LINC-PINT, LIN54, ENSG00000256028, TBC1D22A, FAM168A, HOMEZ, ENSG00000260927, RPPH1, DPF2, VPS41, ZNF77, TADA3, RAB28,
SERF2, PIH1D2, CAND1, SLC7A6, AC119427.1, RNU6-841P, TRAF6, COQ8A, ENSG00000224032, SART3, NGDN, Z98752.4, LNCTAM34A, POLG-DT, PCGF3-AS1, MRPL18, ENSG00000262879, STK11IP, DCTN4, PLEKHG2, LRRC41, XPO1, MROH8, AC011498.1, PDXDC2P-NPIPB14P,
TMEM150B, ADAMTSL5, CHCHD6, NFATC2IP, PSIP1, INPP5B, H3C12, ENSG00000186184, FAM43A, ZCCHC10, IDH3A, ENSG00000233203, HHAT, HSP90AB1, UBALD2, DDX49, MSL3, TOX4, ZCCHC7, FAM156A, KBTBD2, ENSG00000267737, ERCC6L2-AS1, DGAT2, ANKRA2,
GRIPAP1, ENSG00000269307, ZBTB4, BCL6, CENPK, AC027307.1, AHRR, FAM174B, GATAD2B, HDAC1, ARIH1, BATF2, LRIF1, UCHL3, AL121761.1, CDC25C, HOXD3, AP1G1, TTC13, CENPM, LINC02026, TNRC6B, RNF186, NCDN, HELQ,
GGCT, UBE2D3, TTC41P, TDRKH, SETD9, COX6B1, NIPAL3, AL121759.2, ZNF267, AC015849.2, RNF5, RHBDD1, FAM117A, SUCO, HNRNPH1, HSPA8, ECE1, METTL8, LSG1, DCAKD, ARMH1, SPRYD3, UVRAG, DDX6, CCT7,
PUS1, MEIS1, FUT8, CEP63, ZFAND6, PTCD3, EXOC4, SREK1, ANKRD17, ENSG00000261553, COL6A2, PAFAH1B3, AC090527.3, FKBP3, COG5, FRYL, HNRNPK, PPT2, TRIM23, PDK2, GLRX, ZNF680, CLRN3, SRI, P4HB,
IFIT3, ENSG00000237436, LIN37, LSM3, SNX1, MRPS11, RPL7L1, TSTD1, GBF1, ZNF526, NFX1, TTC9C, CCDC124, RBCK1, JMY, ENSG00000250770, HYAL2, SPRED2, TSPYL1, PXN-AS1, PRADC1, MEGF11, CFAP20, DDX3X, ATP5MC1,
FUS, TMEM219, CDC20, PCAT7, RNU6-1301P, SSBP1, UROS, RMI1, H3C6, RBM15-AS1, FRMD5, MYL12A, TXNIP, DHFR, PPFIA3, GALT, BBX, CREB1, IFT27, PABPN1, DHX38, NRL, MSMO1, UFSP2, H2AZ2-DT,
KPNA6, FIS1, ANKHD1, RPLP1, RFWD3, PTPN23-DT, ALDH4A1, PPP1R1B, CBY1, ZNF629, OXA1L, UBE2B, PFDN4, TIGD5, MYL12-AS1, IGF2BP3, HDGFL2, ZFYVE21, KIAA0319L, PRR14, DNAJA3, PMEL, RPL22, HNRNPUL1, GLCCI1,
TAF15, FAM110A, ENSG00000250677, INAVA, RIBC1, CPSF2, UQCR10, RPL19, CEP250, HSPA1B, GLRX5, MAF1, UBP1, CEP131, ZBTB26, HBP1, OGDH, POLR1A, MYL11, NPDC1, GET3, ENSG00000272801, PEX39, MAOA, TAFA2,
ATP6V1E2, GATAD2A, HJURP, PSMA3-AS1, MTMR12, AC105137.2, CFAP43, TOP2B, DPF3, CDIPTOSP, TMEM45A, ENSG00000240050, KAT6B, ENSG00000283635, BX323046.1, LRPPRC, ENSG00000237945, CSNK2A1, HMGN1P16, TRIM68, AC016773.1, H2AZ2, RAB8A, PHLDB2, TPCN1,
ZNF12, SPAG5, IBTK, CDK1, ZFAND3, GOLT1B, ATP5MK, TBCB, OGFOD2, ENSG00000228481, MIR22HG, USP3, NLK, AC110285.6, RHOBTB3, LINC01852, NUBP2, USP5, CYB5B, DMXL2, OSBP, DNAJB5-DT, MIA2-AS1, RPL18A, VDR,
MYC, HNRNPC, NIPSNAP2, CDC23, ACYP1, CDK16, AL118558.3, ENSG00000255507, PMF1-BGLAP, ATP8A1, SOCS5, UEVLD, FOXP1, STARD7, ENSG00000225727, POLR1G, COQ7, HINFP, LIPE, DHX57, RALY, RFX1, TPX2, CA11, SFXN5,
COPS7B, CNPY3, TRNAU1AP, GIPC1, LIMA1, MAIP1, VASP, CCNB1, C1QTNF6, HYOU1, AC093620.1, TRIM9, HMGN4, AC010976.1, SEMA3C, ZBTB20, MRPL46, SPC24, PNN, VARS1, ENSG00000235042, SYS1, ARMH4, PIERCE2, CHEK2,
NMD3, ADGRL1-AS1, HAUS8, PRMT1, GPBP1L1, GNG12-AS1, RAB2B, RBM15, LOC124900193, PEAK1, GALK2, DCAF15, CCHCR1, RMND5B, TNIP1, SYPL1P2, IFIH1, ASF1B, ENSG00000280426, ASNS, MCM3, RRBP1, CDK2AP2, WDR5B, ENSG00000230310,
AKAP8L, CDC40, ENSG00000260572, XRCC3, ZNF789, CSPP1, PRR11, DCAF7, PPIA, SUMF2, CENPE, NKAPD1, ARRDC3-AS1, ENSG00000276418, NFE2L1, AL121820.2, RAB11B-AS1, NAIF1, COQ7-DT, ENSG00000277108, MFSD6, STPG1, SNORD42B, ATG16L2, KIF1B,
LYRM1, PRRT1, JPT1, DGKA, ANAPC15, SNHG10, HDAC5, ABLIM1, COPS5, MTERF3, SMC3, BABAM1, VPS35, MOSPD3, NFKBIB, KDM3A, MICAL3, ZNF576, PQBP1, GCA, ENSG00000176912, ENSG00000253618, CYTH2, ERI3, TIMM8B,
DEDD2, PRR15, ERCC6L2, LSM4, RPS19, TENM3, DISP3, PHTF2, TMC4, ORMDL2, LRRC31, ENSG00000255139, HYKK, MVP, MVD, CEP89, BOD1L1, ARVCF, RPL30, AC004771.4, RHCE, CBR4, ULK3, TMEM260, TLL2,
AKR1E2, H2AC4, ENSG00000231160, AC079949.1, PGRMC2, SERPINB6, LENG1, SARS2, RNF34, PPM1L, AC087388.1, DDA1, CWC27, TARS2, AC020922.4, MORN2, PIP4K2B, DDR1, CKS1B, HSP90B1, RIOK2, RPL18, AC009505.1, ZNF564, ZNF92,
ZSWIM4, DCUN1D3, ZC3HC1, GPR108, ANKRD13A, ENSG00000196295, CDCA2, MCM4, LSR, GRHL2-DT, TUBB4B, PPP2R5A, CFAP221, RPS14, PIK3R3, AC093249.2, ISY1-RAB43, PRELID2, ENSG00000283064, DECR1, ENSG00000273345, SERINC5, SERINC4, TTLL5, TM9SF4,
MIR1289-1, NRSN2-AS1, MCEE, AC114271.1, NEMP1, PKIA, TTC16, TPD52, ENSG00000270269, POLR2I, ENSG00000177822, KLHDC10, ENSG00000271430, ENSG00000271714, TMBIM6, EIF3B, HNRNPUL2, ACTR3C, SATB2, ATF7, CENPF, FIZ1, BRAT1, ENO3, DNAAF5,
NOCT, SPSB3, EED, HOXC6, AP001437.1, GOLM2, FAM120AOS, RHOQ, HIBCH, DNMBP, WDR45, ACBD5, AC022098.4, COX18, MEAF6, AGFG2, Y_RNA, NRSN2, DDOST, AC025442.1, ZNF524, SNAI3-AS1, ZNF410, LANCL2, SHC1,
AKIRIN1, CTTNBP2NL, AMACR, PGP, WBP1, ZNF774, RNF13, BCCIP, ARPC4-TTLL3, H2BC15, HYCC1, ZNF721, ENSG00000271380, FOSL2, SLC16A5, LIN52, ZNF687-AS1, RBBP5, IFT52, DOLPP1, PBX1, TTLL7, BZW2, MSANTD4, PICK1,
EHMT2, PROSER3, TMEM39A, ZNF431, NPHP4, ZNF687, CCT5, TK1, ENSG00000181222, HMGB1, WASF1, JUP, DRC10, ENSG00000259316, CEP152, PKNOX1, PCYOX1L, CCND3, NDUFAF8, CIAO2A, NR4A2, CFAP298, TRAF7, FRAT2, GPT2,
UTP18, METTL13, ZWINT, ACYP2, FBRS, INKA2, ENSG00000133961, LMBR1, TXNL4B, LOC101927572, ZBTB5, ARPC4, SREK1IP1, CASC11, EIF4A1, ZSCAN20, ORC6, PIF1, TTBK2, ACOT8, EIF5, STT3A-AS1, C21orf58, EPS8, MTMR14,
ABCA7, MINDY2, ENSG00000214106, FDPS, MALAT1, AKAP9, RAB3A, DNAJC7, RTRAF, SEL1L, PARK7, CENPP, ANAPC13, ENSG00000273654, TEPSIN, ARG2, PPT2-EGFL8, PDXDC2P, ZNF678, H2AC13, FBXO5, ENSG00000255992, ILF3, STX5-DT, MIA2,
PURA, CDKL3, ENSG00000260475, RBM27-POU4F3, OS9, AC006076.1, IGFL4, SAP30L-AS1, ENSG00000250222, ATP5F1B, MBTD1, TANGO2, ENSG00000229155, TMEM94, WDCP, RPS12, ENSG00000236848, CNEP1R1, CDC42EP4, PTGES3, AC093904.1, NACA, HDAC2, EEF1D, RBBP6,
CFAP96, RIC8A, SNX8, EML6, LOC105372430, DNAAF3, DRC3, VDAC1, ENSG00000223813, CPEB4, GPATCH2, MRPL15, SLC25A42, NXPE4, C17orf75, ZNF207, ZSWIM3, ENSG00000120709, YIF1A, RBM22, AC005759.1, RPL23A, TUBB, AC004080.2, IRGQ,
TMEM218, SIGMAR1, VPS28, AVL9, ZNF436, PLA2G2A, TMEM62, PDCD11, AKT1S1, BRD2, DHCR24, ENSG00000261423, H2AJ, TEDC1, HEXA, ANKZF1, PDXP, HAT1, VPS72, SCUBE2, CEP41, EIF3F, ZMYND8, TRIM33, ENSG00000196826,
PLPBP, RN7SKP119, ENSG00000242242, AC103724.3, NDUFB1, GNB2, TMEM161A, DYRK1A, ALDH2, ZC2HC1C, GSK3B-DT, ENSG00000262302, ISCU, DPH2, PPFIBP1, OGA, MACO1, PHRF1, ADGRV1, PTOV1, SLC25A28, ANKHD1-EIF4EBP3, ANXA4, HOXB6, SLBP,
DOHH, KLF5, MAEA, SIRT2, ZZEF1, YJU2, TARDBP, ENSG00000268790, TOP2A, MADD, DGCR8, MAP3K13, BRIP1, SP2, TCP1, SKOR1-AS1, FEZ2, TMCO1, NEDD4L, AC108142.1, STK35, RBM42, HMG20A, SELENOW, RNASEK,
HYAL3, SEMA4B, KLHL20, FAM227A, ENSG00000215067, PCBP1, CDCA7L, TTF2, PLEKHG5, LOC124904795, FAAP24, ING1, KPNB1, FRAT1, RND1, PRDX2, ALKBH1, FAM161A, KCTD9, STAP2, NR6A1, PTRH1, ANKHD1-DT, EDEM1, CHD6,
RPS27, PRKDC, LINC00881, MTFR2, BNIP2, RHBDD3, BAZ1B, PMF1, PTDSS1, MED19, RAD51B, ERI2, RNF181, C6orf62, WHAMM, NHLRC3, PDXDC1, SPATA17, PDE4D, PARP2, TMX2, TIMM17B, RNU5B-1, ENSG00000197912, MLEC,
CUL2, ANAPC7, AC093503.1, GSTO2, CALM3, MRPS24, MRPL36, CADPS2, LOC105371083, SS18, CREB3L2, SMIM7, USF3, ENSG00000254286, HNRNPU, WRAP53, CCDC77, ZKSCAN5, CNOT10, AKR1D1, CENPN, NOL8, ARHGAP19, RPLP0, AHCYL2,
TJP3, NECTIN3, ANAPC5, MRPL48, ST7L, FKBP9, UBA1, CSNK1G3, CD101-AS1, ARRDC3, GSPT1, DOK4, COQ5, AL008635.1
